Organism: Homo sapiens
Source: Harmonizome dataset TargetScan Predicted Nonconserved microRNA Targets
Set type: microRNA
Association: target gene-microRNA associations predicted using nonconserved miRNA seed sequences
Measurement: association by computational motif search

Genes (614):
DNAH14, ZFYVE28, ANKRD17, BRINP1, BRWD1, CTR9, MIER3, RNF152, RHBDL2, CTSE, SLC35D1, HOXA9, POTEM, LSM6, WDR37, CCDC171, CHDH, RETREG1, BMS1, MORC2, MFSD6L, TMEM182, PRKDC, IL12B, FZD4,
POTEH, POTEG, POTEC, PIN4, TRPM8, CLPTM1L, NOL10, AMACR, WNT5A, KIN, GPC3, RBM41, MRAP2, MRPS33, L3MBTL1, TMEM192, SLC2A1, RGS21, FAM149A, TMEM237, LCE3D, ADAM28, SNAPC4, LANCL1, ZNF704,
LPL, DHRS2, ALDH8A1, LYSMD4, ZNF782, TRAPPC12, TRUB2, TTC23L, NPAT, PHAX, ELOVL6, LCE3E, CDK11A, ZBTB1, NHS, TMED7, CDH19, PGK1, LCE3C, SLC8A3, SYTL4, GPRIN3, FASLG, TMEM151A, FANCG,
RAB9A, PIK3C3, ENAH, ALDH7A1, RASA3, EARS2, KATNAL1, PRKCB, ACOT13, B3GALNT1, MEOX1, PTGER3, TFE3, FDXACB1, GTF3C3, NARS1, SPANXN5, OR51E2, BRCC3, FAM13B, PAX3, RNLS, OPRM1, ACSF3, UGT3A1,
ZNF676, EMC8, ITK, FKBP9, MT3, PKHD1, COG8, PFKFB1, ZNF564, FRA10AC1, ZNF350, CCDC43, RTP1, ZNF558, TMCO5A, AFF1, ZNF691, ALDH1A3, TET2, ZIK1, PDF, MIS18A, ZNF582, RNF11, VCPKMT,
VASP, PAAF1, FDX1, DAXX, TRAK2, ABI2, TRAK1, FAM135A, SAMD9, SNX31, CHFR, TDP2, SRRD, ZNF599, PSMG3, HMGCS1, TCOF1, PRKCA, KDM3A, CCSAP, XPNPEP1, FAM178B, C5orf47, PTGER2, ZNF516,
BOD1L1, RAB11FIP5, VWCE, NXPE3, CDH23, TNFSF13B, LRRC10, NOS2, KANK2, CCDC142, CENPP, WLS, DYNC2H1, SPINT1, AATF, THNSL1, CAV3, NFATC4, HRCT1, HAS3, BACE1, DYNC1H1, MFF, CDH3, IFI44L,
SMTNL2, PRKACG, ADAMTS17, FAM169BP, RAB31, SPMIP4, PRAMEF1, SENP8, IGHMBP2, C8orf44-SGK3, ARHGEF10L, CACYBP, MMP9, CIAPIN1, ADO, ITSN2, RMI1, NABP1, JAG1, DNAJB3P, HEPN1, NASP, ATP10B, TSPYL1, TIAL1,
AARS2, EXOC4, USB1, XPNPEP3, ALDH18A1, CKS1B, CPEB4, SPRY3, HCAR2, ZNF416, ACLY, CT55, FOXN4, CUEDC1, TRMT2B, RAB26, SMIM7, ZNF586, TDRKH, RAPGEF6, SGK3, GRB10, CHD7, SLC1A2, ZNF425,
QRSL1, VSIG4, MAP1A, ABCC1, SGK2, THEMIS2, PCDH7, CDCA4, NPRL3, EYA1, TRIAP1, RAVER2, GFI1, ZNF208, PRR27, MOB3C, MAGEB16, PPP3R2, ZNF76, BTBD7, ADTRP, SSTR1, SLC6A3, SMPD4, THBS1,
FN1, LRCH1, GNAI1, SLC22A5, CCBE1, ARHGAP40, AMER1, SVEP1, SLC29A3, POGLUT1, HCAR3, PCK2, JAML, FAS, GNB4, POTEF, CLIP1, LINC02906, ATE1, RAMP3, HDAC9, C1RL, TMEM167B, CAPN3, ERI2,
CADM2, GLRA3, POMT2, BTNL9, ERV3-1, HLA-DPA1, MAN2B2, DNAAF9, UVRAG, PROP1, MKNK1, GRK1, ZNF268, TCF21, B3GNT3, RDH11, ENPP6, XPO7, TIMM23, SLX4, SYNGR2, PCLO, VIPR1, KLHDC8B, IPO8,
ZNF585B, TMPRSS4, DGAT2, WDR45, SMAD1, TRAF1, PAQR8, S100G, AIF1L, PATE4, KRCC1, KCNMB2, EXOC3-AS1, CPT1B, CRISPLD2, GPR107, SLC67A2, ACTBL2, BMP7, RAF1, MTUS1, INKA2, DNAJB7, CCNY, PFKM,
TOMM40L, NSD2, INSC, GTF3C4, PEX11B, C10orf67, C10orf105, MCAT, HS3ST4, LOC400736, LRRN4CL, ILF2, PRAMEF14, SV2B, ATP6V1C1, DHRSX, SYAP1, SEC16A, SERHL2, CLEC12A, BTBD6, NMUR1, SLC33A1, EIF2B5, GJA5,
CHRNB3, TSPYL4, DPH6, LUZP1, SGIP1, PNPLA4, POM121C, PLEKHG7, SMC6, TNNI1, DAO, DMRTB1, HPS1, PLAUR, IL1R1, CREBRF, CTSH, OSBPL2, FLT3, RNF14, BICD2, TEF, KCNJ4, STXBP3, FAM171A1,
PDE12, CLCC1, C11orf52, ARHGAP20, ZMIZ2, ZNF648, ZBTB8A, KCTD9, C3orf18, KRTAP9-9, DUSP28, ZBED1, CANT1, SYNDIG1, POM121, ZNF93, LFNG, SESN1, OGA, KIF17, GORASP1, HDAC4, KIAA1549L, AK9, ZNF23,
FUT4, ACAD8, IL5, EPN2, UGT2B17, PRKX, SMOC1, MMP13, USH1C, PCDH19, RCL1, ZNF766, CX3CL1, PHLDB2, TRAPPC4, TAF1L, UGT2B15, PELI3, BDKRB2, SORBS1, APP, KRT86, GNL1, ADGRA2, F8,
GALNS, NEK6, ARHGAP44, DIS3, GID4, METAP1D, MAL2, GPRC5A, JAKMIP3, FBP1, SLC18A2, ZNF787, PLBD2, TGOLN2, SMIM15, KRT84, ARHGAP45, PSD, LTA, ANGPTL8, SH2D4A, SUN1, DACT1, CACNA2D2, RGS2,
PARD3, BCL10, CNST, ZNF112, WWP1, USP25, BTLA, TMEM100, NAB1, ETV4, LBX2, LNX1, SMS, LGI2, GDNF, MMP26, KHNYN, NR2F2, SRPRB, RCN2, GRIN2D, LUZP2, CPLX2, KPNA3, PDCD2,
TBCCD1, FAM234B, NPLOC4, VPS35L, ARHGEF28, IL20RB, ZNF629, BPNT2, SAT2, SLC35C1, LAMC2, ADNP2, ZNF557, CDCA5, ZNF610, PPP2R3B, BTN2A1, SYT1, CYP2U1, FAM221B, KREMEN1, NOL9, PKD1, BCLAF1, MSL2,
PCMTD2, VPS13D, FREM2, PALLD, TNXB, SMOC2, PIGK, SNAPC3, ITPRIPL2, ATXN2L, MBD2, TENM4, RNF150, TARS1, NTRK2, PWWP2B, CNGB1, VMA12, SCG3, KAT6A, MAGEH1, SAP30L, JMJD7, TMEM74B, AQP6,
MINDY2, STARD3, ST8SIA1, RDH8, SLC25A4, SFTPA1, TNIP3, ST6GALNAC3, DHRS4L2, SLC5A9, MIA2, STK32C, OTX1, ZNF45, RPS23, PHLDA1, ZSCAN2, CSGALNACT1, KCNE3, GPD1L, ZFP3, ABRAXAS2, MRGPRX2, PPP1R12B, ELMO1,
MYH15, PRKCG, ATL3, POLR3B, ADRA1A, CCNG1, PRRG3, TNFSF15, TAX1BP3, PHF14, CIMAP3, MAFA, NSFL1C, CPLANE1, ADAMTS5, RLIM, TBC1D25, LINC03042, SRD5A2, RIMKLB, HIGD1A, GFPT1, MTHFD2, USP7, OXSR1,
SRGAP2, SYDE2, JUN, ZNF18, FOXA1, SPRING1, WDR36, ZNF654, TMPRSS5, SCD5, MARCHF2, SECISBP2, CD300LG, ORC5, BOK, ATG4B, INTU, MAP3K6, YTHDF1, TLN2, NPTX2, NDFIP2, ZFP14, MUC22, OR4N4,
HMGCR, PADI2, VTA1, CDC6, ERLIN1, NDUFC2, RNASE11, KDM2A, INPP5K, KCNK3, GTF2F2, PARD3B, TAF4, IMPACT

Gene list: hsa-miR-4691-5p
Link: http://www.targetscan.org/cgi-bin/targetscan/vert_70/targetscan.cgi?mirg=hsa-miR-4691-5p
